protein ubiquitination (GO:0016567)
Caenorhabditis elegans, WormEnrichr library GO Biological Process GeneRIF

Set type: genes linked to the term through PubMed papers that mention both

Genes (39):
- aip-1 (AN1-type domain-containing protein)
- ari-1.1 (E3 ubiquitin-protein ligase ari-1.1)
- bet-1 (Bromodomain-containing protein bet-1)
- cdc-25.2 (M-phase inducer phosphatase;M-phase inducer phosphatase cdc-25.2)
- cpb-3 (Cytoplasmic polyadenylation element-binding protein 3)
- crt-1 (Calreticulin)
- cul-2 (Cullin-2)
- daf-16 (Forkhead box protein O)
- gei-17 (E3 SUMO-protein ligase gei-17)
- gld-1 (Female germline-specific tumor suppressor gld-1)
- glr-1 (Glutamate receptor 1)
- htas-1 (Histone H2A)
- klf-1 (Kruppel-like factor 1)
- klp-19 (Kinesin-like protein klp-19)
- let-60 (Ras protein let-60)
- lin-1 (ETS domain-containing protein)
- lin-23 (F-box domain-containing protein;F-box/WD repeat-containing protein lin-23)
- math-33 (Ubiquitin carboxyl-terminal hydrolase 7)
- max-1 (PH domain-containing protein)
- mec-2 (Band 7 domain-containing protein;Mechanosensory protein 2)
- mec-4 (Degenerin mec-4)
- mex-3 (Growth-regulating factor;K Homology domain-containing protein)
- nhr-25 (Nuclear hormone receptor family member nhr-25)
- pdr-1 (E3 ubiquitin-protein ligase parkin;RBR-type E3 ubiquitin transferase;Ubiquitin-like domain-containing protein)
- pot-1 (Protection of telomeres homolog 1)
- rad-23 (UV excision repair protein RAD23)
- sma-10 (Leucine-rich repeats and immunoglobulin-like domains protein sma-10)
- sma-6 (Serine/threonine-protein kinase receptor sma-6)
- smo-1 (Small ubiquitin-related modifier)
- sun-1 (Sun domain-containing protein 1)
- uaf-1 (Splicing factor U2AF 65 kDa subunit)
- ubc-18 (Ubiquitin-conjugating enzyme E2 ubc-18)
- ubr-4 (UBR-type domain-containing protein)
- ubxn-3 (UBX domain-containing protein 3)
- ufd-2 (Ubiquitin conjugation factor E4 ufd-2)
- unc-45 (UNC-45/Cro1/She4 central domain-containing protein)
- usp-46 (Ubiquitin carboxyl-terminal hydrolase 46)
- wwp-1 (E3 ubiquitin-protein ligase wwp-1)
- xbp-1 (X-box-binding protein 1)
